Organism: Homo sapiens
Source: TransmiR v3, ChIP-seq

Level 2: binding at a promoter supported by high-throughput data (1):
hsa-mir-4485

Transcription factor: SETX (senataxin)
